Disease: multinucleated neurons, anhydramnios, renal dysplasia, cerebellar hypoplasia and hydranencephaly
Species: Homo sapiens
Database: Rat Genome Database disease ontology annotations
Description: A syndrome that is characterized by severe hydranencephaly with almost complete absence of the cerebral hemispheres, which are replaced by fluid, relative preservation of the posterior fossa structures, and renal dysplasia or agenesis and has material basis in autosomal recessive homozygous mutation in the CEP55 gene on chromosome 10q23.
Identifier: DOID:0080327
Synonyms: hydranencephaly with renal aplasia-dysplasia; MARCH; MULTINUCLEATED NEURONS-ANHYDRAMNIOS-RENAL DYSPLASIA-CEREBELLAR HYPOPLASIA-HYDRANENCEPHALY SYNDROME
Parent terms: is a autosomal recessive disease; is a syndrome; is a hydranencephaly; is a kidney disease
Evidence codes: IAGP association of genotype and phenotype

Genes annotated directly (1):
- CEP55 (centrosomal protein 55): IAGP from ClinVar; IAGP from OMIM; IAGP from ClinVar PMID:25741868; 1 more
